# KAT6A

Organism: Homo sapiens
Source: miEAA, miRTarBase mature

microRNAs (24):
- hsa-miR-1277-5p
- hsa-miR-188-5p
- hsa-miR-190a-3p
- hsa-miR-193b-3p
- hsa-miR-21-5p
- hsa-miR-223-5p
- hsa-miR-2681-5p
- hsa-miR-296-3p
- hsa-miR-3134
- hsa-miR-425-5p
- hsa-miR-4292
- hsa-miR-4308
- hsa-miR-4534
- hsa-miR-5011-5p
- hsa-miR-511-3p
- hsa-miR-574-5p
- hsa-miR-576-5p
- hsa-miR-580-5p
- hsa-miR-6505-5p
- hsa-miR-6791-5p
- hsa-miR-6866-3p
- hsa-miR-6867-5p
- hsa-miR-8082
- hsa-miR-877-3p
